Organism: Homo sapiens
Source: Harmonizome dataset NURSA Protein Complexes
Set type: protein complex
Association: protein-protein complex associations by identification of protein in complex recovered using IP-MS
Measurement: protein complex by immuno-precipitation followed by mass spectrometry

Genes (421):
ABCF1, ACTB, ACTC1, ACTG1, ACTG2, ADAR, AHNAK, AIFM1, ALG3, ALYREF, ANKRD11, ANLN, ANXA2, APOD, ARFGAP3, ARHGAP10, ARHGEF16, ARHGEF6, ARHGEF7, ASPH, ATAD3A, ATAD3B, ATAD3C, ATP1A1, ATP2A1,
ATP5F1A, ATP5F1B, ATP5F1C, BABAM1, BABAM2, BARD1, BCAS2, BCLAF1, BLM, BRCA1, BRIP1, C1QBP, C4B, CCAR2, CCSER2, CCT3, CDC5L, CHD4, CHEK2, CKAP4, CKAP5, CLASP2, CPS1, CPSF7, CPT1A,
CSNK1A1, CSNK1A1L, CSNK1D, CSNK1E, CUL1, CUL4A, CYC1, DAP3, DARS2, DCD, DCXR, DDB1, DDX1, DDX17, DDX18, DDX21, DDX23, DDX24, DDX3X, DDX3Y, DDX46, DDX5, DDX50, DDX52, DDX54,
DECR1, DEK, DHX15, DHX37, DHX9, DIDO1, DIS3, DKC1, DLAT, DNMT1, DSP, DYNC1H1, EBNA1BP2, EEF1A1, EEF1A2, EEF1D, EFTUD2, EIF2S1, ELAVL1, EMD, EMG1, EML4, EP400, EPRS1, ERH,
EWSR1, EXOSC10, EXOSC2, EXOSC7, EXOSC8, FAM27E2, FBL, FBXO11, FBXO28, FLNA, FUS, G3BP1, GATAD2A, GCC2, GCN1, GEN1, GIT1, GIT2, GTF2I, GTF3C2, GTF3C5, H1-1, H1-10, H1-3, H2AC15,
H2AC18, H2AC8, H2BC10, H3C15, H4C16, HACD3, HADHA, HCFC1, HDAC1, HNRNPA0, HNRNPA1, HNRNPA1L2, HNRNPA2B1, HNRNPA3, HNRNPAB, HNRNPC, HNRNPD, HNRNPDL, HNRNPH2, HNRNPH3, HNRNPK, HNRNPL, HNRNPM, HNRNPR, HNRNPU,
HNRNPUL2, HP1BP3, HRNR, HSP90AA1, HSP90AB1, HSPA1A, HSPA1B, HSPA1L, HSPA2, HSPA5, HSPA6, HSPA8, HSPA9, HSPB1, HSPD1, HUS1, IFI16, IGFBP3, IKBIP, ILF3, IMMT, INPPL1, INTS1, INTS8, IQGAP1,
KIF23, KIF2A, KIFC1, KPNB1, LDLR, LIG3, LMNA, LMNB1, LRPPRC, LRRC59, MACROH2A1, MAD1L1, MAGED2, MAP3K4, MAP4, MARS1, MATR3, MCM3, MCM5, MCM7, MCU, MDC1, MKI67, MLH1, MMAB,
MORC2, MRE11, MRM3, MRPS14, MRPS22, MRPS5, MRPS7, MRPS9, MSH2, MSH6, MTA2, MTDH, MTREX, MUC16, MYBBP1A, MYH9, NAT10, NBN, NDE1, NDEL1, NMD3, NOL11, NOL6, NOLC1, NONO,
NOP2, NOP56, NOP58, NPM1, NSUN2, NUCLEOLIN, NUMA1, NUP205, NUP210, NXF1, PALB2, PARP1, PCBP1, PCBP2, PDCD11, PFKM, PFKP, PGAM5, PHB2, PLOD1, PLOD3, PML, POLRMT, PPP1R10, PRC1,
PRDX1, PRKDC, PRPF19, PRPF3, PRPF8, PSIP1, PSMC2, PSMD2, PSPC1, PTBP1, PTCD3, PUF60, QKI, QPRT, RACGAP1, RAD17, RAD50, RANBP2, RARS1, RAVER1, RBM10, RBM14, RBM28, RBM3, RBM39,
RBMXL1, RFC1, RFC2, RFC3, RFC4, RFC5, RIF1, RNF40, RPA1, RPA2, RPL10, RPL10A, RPL11, RPL12, RPL13, RPL13A, RPL15, RPL17P39, RPL18, RPL19, RPL21, RPL23A, RPL26, RPL27, RPL27A,
RPL28, RPL3, RPL30, RPL31, RPL4, RPL5, RPL6, RPL7, RPL7A, RPL8, RPLP0, RPLP2, RPN1, RPRD1B, RPS11, RPS13, RPS14, RPS18, RPS19, RPS2, RPS25, RPS27A, RPS3, RPS3A, RPS4Y1,
RPS6, RPS8, RPS9, RRBP1, RRP12, RRP1B, RUVBL1, RUVBL2, SAFB, SAMHD1, SCAF11, SCYL1, SEPTIN2, SEPTIN9, SF3B1, SF3B2, SF3B3, SFPQ, SKP1, SLC25A11, SLC25A3, SLC25A4, SLC25A5, SLC25A6, SLTM,
SMARCA1, SMARCA4, SMARCA5, SMARCB1, SMARCE1, SMC1A, SMC3, SMC4, SND1, SNRNP200, SNRPB2, SNRPD1, SPTBN1, SRP14, SRPRA, SRPRB, SRRM2, SRSF1, SRSF3, SRSF7, SRSF9, SSBP1, SSR3, SSR4, SUPT16H,
SYNCRIP, TAF15, TAF6, TARDBP, TBL3, TCOF1, TECR, THRAP3, TMPO, TOP1, TOP1MT, TOP2A, TOP2B, TOPBP1, TP53BP1, TPR, TPX2, TRA2B, TRIM28, TRIP13, TSR1, TUBA1B, TUBA1C, TUBA3E, TUBB,
TUBB2A, TUBB4B, TUBB6, TXLNA, TXNRD1, U2AF1, UBTF, UIMC1, USP39, VAPB, VDAC2, VIM, WDR36, WDR5, WRNIP1, XRCC1, XRCC5, XRCC6, ZC3H4, ZNF207, ZRANB2

Gene list: BL373 (TOPBP1)
